miR-133a-3p.2/133b (seed UUGGUCC)
Homo sapiens, TargetScanHuman 8.0

Members: hsa-miR-133a-3p.2 UUUGGUCCCCUUCAACCAGCUG; hsa-miR-133b UUUGGUCCCCUUCAACCAGCUA

Method: default predictions from seed matches in 3' UTRs; a lower score predicts stronger repression

Cumulative weighted context++ score -0.4 or lower (148):
- AFTPH (aftiphilin)
- AGRP (agouti related neuropeptide)
- AL117190.3
- ANKRD28 (ankyrin repeat domain 28)
- ANKRD44 (ankyrin repeat domain 44)
- ANKRD46 (ankyrin repeat domain 46)
- ATP6AP2 (ATPase H+ transporting accessory protein 2)
- B3GALNT1 (beta-1,3-N-acetylgalactosaminyltransferase 1 (Globoside blood group))
- BICC1 (BicC family RNA binding protein 1)
- BTBD3 (BTB domain containing 3)
- C12orf43 (chromosome 12 open reading frame 43)
- CAPN15 (calpain 15)
- CELF6 (CUGBP Elav-like family member 6)
- CERS2 (ceramide synthase 2)
- CETN3 (centrin 3)
- CLTA (clathrin light chain A)
- CMPK1 (cytidine/uridine monophosphate kinase 1)
- CNN2 (calponin 2)
- COL25A1 (collagen type XXV alpha 1 chain)
- COL8A1 (collagen type VIII alpha 1 chain)
- CRK (CRK proto-oncogene, adaptor protein)
- CRTAM (cytotoxic and regulatory T cell molecule)
- DCBLD1 (discoidin, CUB and LCCL domain containing 1)
- DCLRE1A (DNA cross-link repair 1A)
- DOLPP1 (dolichyldiphosphatase 1)
- DUSP1 (dual specificity phosphatase 1)
- EDEM1 (ER degradation enhancing alpha-mannosidase like protein 1)
- EEF1AKMT3 (EEF1A lysine methyltransferase 3)
- EIF4A1 (eukaryotic translation initiation factor 4A1)
- ELF3 (E74 like ETS transcription factor 3)
- ELFN1 (extracellular leucine rich repeat and fibronectin type III domain containing 1)
- EMP2 (epithelial membrane protein 2)
- ENPP5 (ectonucleotide pyrophosphatase/phosphodiesterase family member 5)
- FGF1 (fibroblast growth factor 1)
- FOSL2 (FOS like 2, AP-1 transcription factor subunit)
- FOXC1 (forkhead box C1)
- FOXL2 (forkhead box L2)
- FOXQ1 (forkhead box Q1)
- FTL (ferritin light chain)
- GABARAPL1 (GABA type A receptor associated protein like 1)
- GABPB2 (GA binding protein transcription factor subunit beta 2)
- GARNL3 (GTPase activating Rap/RanGAP domain like 3)
- GBA2 (glucosylceramidase beta 2)
- GCH1 (GTP cyclohydrolase 1)
- GDNF (glial cell derived neurotrophic factor)
- GLRA2 (glycine receptor alpha 2)
- GPM6A (glycoprotein M6A)
- HAPLN1 (hyaluronan and proteoglycan link protein 1)
- HS2ST1 (heparan sulfate 2-O-sulfotransferase 1)
- JDP2 (Jun dimerization protein 2)
- KIF3C (kinesin family member 3C)
- KIRREL1 (kirre like nephrin family adhesion molecule 1)
- LANCL2 (LanC like glutathione S-transferase 2)
- LASP1 (LIM and SH3 protein 1)
- LDLRAP1 (low density lipoprotein receptor adaptor protein 1)
- LHFPL6 (LHFPL tetraspan subfamily member 6)
- LHX5 (LIM homeobox 5)
- LHX9 (LIM homeobox 9)
- MAEA (macrophage erythroblast attacher, E3 ubiquitin ligase)
- MAML1 (mastermind like transcriptional coactivator 1)
- MAP3K2 (mitogen-activated protein kinase kinase kinase 2)
- NAGS (N-acetylglutamate synthase)
- NDRG1 (N-myc downstream regulated 1)
- NRIP3 (nuclear receptor interacting protein 3)
- NUP160 (nucleoporin 160)
- PAX7 (paired box 7)
- PDE1C (phosphodiesterase 1C)
- PDE8B (phosphodiesterase 8B)
- PFAS (phosphoribosylformylglycinamidine synthase)
- PLEKHA3 (pleckstrin homology domain containing A3)
- POU6F2 (POU class 6 homeobox 2)
- PPP2CA (protein phosphatase 2 catalytic subunit alpha)
- PPP2CB (protein phosphatase 2 catalytic subunit beta)
- PPP2R2D (protein phosphatase 2 regulatory subunit Bdelta)
- PRRT2 (proline rich transmembrane protein 2)
- PTBP1 (polypyrimidine tract binding protein 1)
- PTPRK (protein tyrosine phosphatase receptor type K)
- PTPRZ1 (protein tyrosine phosphatase receptor type Z1)
- QKI (QKI, KH domain containing RNA binding)
- RAD51L3-RFFL (RAD51L3-RFFL readthrough)
- RAP2C (RAP2C, member of RAS oncogene family)
- RARB (retinoic acid receptor beta)
- RAVER1 (ribonucleoprotein, PTB binding 1)
- RBMX (RNA binding motif protein X-linked)
- RBMXL1 (RBMX like 1)
- SAMD5 (sterile alpha motif domain containing 5)
- SEC61B (SEC61 translocon subunit beta)
- SEPHS2 (selenophosphate synthetase 2)
- SF3B4 (splicing factor 3b subunit 4)
- SFXN2 (sideroflexin 2)
- SGK1 (serum/glucocorticoid regulated kinase 1)
- SGMS2 (sphingomyelin synthase 2)
- SGPP1 (sphingosine-1-phosphate phosphatase 1)
- SH3GL2 (SH3 domain containing GRB2 like 2, endophilin A1)
- SIMC1 (SUMO interacting motifs containing 1)
- SLC30A7 (solute carrier family 30 member 7)
- SLC39A1 (solute carrier family 39 member 1)
- SLC50A1 (solute carrier family 50 member 1)
- SLC6A1 (solute carrier family 6 member 1)
- SLC6A6 (solute carrier family 6 member 6)
- SMARCD1 (SWI/SNF related BAF chromatin remodeling complex subunit D1)
- SNRK (SNF related kinase)
- SNX15 (sorting nexin 15)
- SOBP (sine oculis binding protein homolog)
- SOX4 (SRY-box transcription factor 4)
- SP3 (Sp3 transcription factor)
- SPRN (shadow of prion protein)
- STOM (stomatin)
- SUMO1 (small ubiquitin like modifier 1)
- SV2A (synaptic vesicle glycoprotein 2A)
- SYT1 (synaptotagmin 1)
- SYT2 (synaptotagmin 2)
- TAGLN2 (transgelin 2)
- TBPL1 (TATA-box binding protein like 1)
- TENT5A (terminal nucleotidyltransferase 5A)
- TFAP2D (transcription factor AP-2 delta)
- THRAP3 (thyroid hormone receptor associated protein 3)
- TIMM17A (translocase of inner mitochondrial membrane 17A)
- TLCD3A (TLC domain containing 3A)
- TM9SF3 (transmembrane 9 superfamily member 3)
- TMEM121B (transmembrane protein 121B)
- TMEM167A (transmembrane protein 167A)
- TMEM170B (transmembrane protein 170B)
- TMEM200B (transmembrane protein 200B)
- TMOD3 (tropomodulin 3)
- TPM4 (tropomyosin 4)
- TRAM2 (translocation associated membrane protein 2)
- TRIM44 (TRIM family member 44)
- TSPAN18 (tetraspanin 18)
- TTPAL (alpha tocopherol transfer protein like)
- TUBB1 (tubulin beta 1 class VI)
- TXLNA (taxilin alpha)
- UBA2 (ubiquitin like modifier activating enzyme 2)
- VAMP2 (vesicle associated membrane protein 2)
- VAT1 (vesicle amine transport 1)
- VIRMA (vir like m6A methyltransferase associated)
- VKORC1 (vitamin K epoxide reductase complex subunit 1)
- VPS54 (VPS54 subunit of GARP complex)
- WASF2 (WASP family member 2)
- XXYLT1 (xyloside xylosyltransferase 1)
- YPEL2 (yippee like 2)
- ZBTB35 (zinc finger and BTB domain containing 35)
- ZC3H11A (zinc finger CCCH-type containing 11A)
- ZC3H7A (zinc finger CCCH-type containing 7A)
- ZIC3 (Zic family zinc finger 3)
- ZNF280C (zinc finger protein 280C)
- ZNF354A (zinc finger protein 354A)
- ZNF710 (zinc finger protein 710)

Score from -0.4 to -0.2 (268):
VEGFC, PRDM16, SHISA5, ARPC5, UBE2K, CLCN6, AOX1, EYA1, XPO4, PAOX, LOXL4, TFG, CTBP2, ELP5, MED12L, MMP15, DNAJB1, PTPRD, IDH1, PLCL2, DLGAP3, NAA40, AP4E1, KCNA6, KCTD15,
KLHL42, KLHL11, SLC68A1, TAFA5, RFC1, NIPA2, ARL3, HSPA13, PRKCB, AP1AR, NCAM2, CREB5, ZNF395, BCORL1, KLF7, ARHGAP9, LETMD1, TTC31, RBMS1, LDOC1, SLC4A1, B3GNT2, PTBP3, PSEN1, MAP3K3,
PFKFB3, ENC1, SLC30A5, CMTM6, GDI2, MEIS1, CELF1, PEX5L, FAF2, SLC7A8, SLC25A36, ABCD2, FURIN, CNKSR2, ST8SIA3, SLC7A2, FHIP2A, TOR2A, ZC3HAV1, SLC35F5, CDYL2, FOXP4, HS3ST5, PRPF38A, USP6,
TEAD1, DYNC1LI2, TGFB2, SMIM14, CPNE3, RPL17-C18orf32, KLHL9, EIF3J, GRM5, CDK8, MLLT3, ORAI2, PRDM6, HOXD1, CACUL1, STXBP6, FGFR1, KLHDC10, EEF1A1, CSNK1G3, MTCL3, RFFL, PREX1, THNSL1, MAN1A2,
RCE1, PRDM1, POLH, GRM7, UBE2Q1, NCAN, IQGAP2, CCN2, IL6ST, FAM117B, PPFIA3, PML, FSCN1, PPP6R3, MACO1, GRIA2, TNFRSF10B, CYRIA, PURB, GRID2, RAB30, TMEM158, SLC8A2, MRFAP1, CKAP4,
CPLX2, KPNA6, STIMATE, CASC3, BBOF1, EFNA4, PITPNB, DLG2, PRELID3B, SUPT16H, PDIK1L, VAPB, FLVCR1, PRKAB1, AKAP9, PWWP2B, TRIM56, RBPJ, MSN, PAN3, B3GNT9, CDIP1, FBXL2, FOXG1, CCDC117,
HLF, MTCL2, KLHL2, STX5, LPIN2, YES1, ADRA2B, KCND3, GZF1, ELAVL1, AP1B1, ADAMTS5, GMEB1, GDI1, MYH9, SOCS2, RUNX1T1, PFN2, SLC25A39, BTBD10, ARFIP2, DNAAF9, MEIS2, EPHA7, KCTD20,
COL1A1, ASH1L, CCDC30, CELF5, UBXN7, MECOM, BCL2L1, SESN1, LRRC7, RB1CC1, SNX30, TK2, GCLC, WNT4, PTPN22, SCN2B, LAMB3, ANKRD12, ARHGAP12, UBFD1, RWDD2A, PPFIA2, NELFA, SVOP, CDCA8,
SGTB, MYRF, GPR173, ERMP1, RBM23, POU4F1, SACM1L, PHF24, PTBP2, TCF7, C1QL1, UNC13A, FBXW11, SLC25A51, DCP1A, PIK3C2A, GXYLT1, PITPNM2, ANKRD52, CDK5R1, RIMS1, SLC41A1, MLXIP, BCL2L2, RAPH1,
ENPEP, ZNF436, TPD52, XXbac-BPG32J3.20, DAPK2, TFE3, NTNG1, ATOX1, CEP85L, CDK13, TENM1, DIAPH2, FAM43B, CTSV, CAP1, AFAP1, DSN1, ETF1, FRS2, LZTS2, IFIT2, MARF1, CCDC144A, PIKFYVE, SYNRG,
MTMR4, TGFBR1, EXD2, MMP14, ELF2, CORO1C, ZNF740, AP2M1, EGFR, MAML3, RIC1, FAM193B, SCOC, TENT4B, ZBTB14, PLEKHA8, TTYH3, NCKAP5L

Score weaker than -0.2, or not scored (295):
SPTSSA KMT2C UNC80 ZNF354B DDX3X SORBS3 IGF1R CNOT1 ENTPD7 CNNM4 PCSK6 TRAF3 SYAP1 DDX19B FAM13A ACTR1A ARHGAP39 EEIG2 PROX1 DSTYK RAB5C MRC2 PCDH1 CSRNP1 LZTS3
SLC30A3 KCNJ12 NELL2 SFMBT2 HHIP PIP4K2B DCUN1D4 ZC3H14 ELMO1 MRPL44 DNAJC3 HIC2 EPOP LRRC2 PCSK5 CNNM2 TAOK1 GDF11 RFX6 FOXP1 SMARCA2 SPOPL SESN3 WDTC1 NRG3
EPHB4 PANK3 NWD2 EYA4 PDE7A LIN7A TMEM87B KDM2A HOXB5 SLC8A1 AAK1 TNRC6B SRP19 SRSF10 DMXL1 NFIB DDX3Y FOXK2 TGOLN2 ARRB1 SIRT1 VPS4B ATRX USP38 SYNPO2L
DELE1 TET3 NUS1 RAB27B ANAPC1 PRMT6 CSTF2 NR6A1 MIER3 SP1 MECP2 BAMBI DUSP7 ABCG4 STARD13 RP1-170O19.20 MID2 AMD1 MAFG MINAR1 RFX3 ZHX1 MCL1 RAB11FIP4 WTAP
PPP1R9B RPAP2 ARX ZNRF3 AQP1 NLGN2 NIPA1 EPS15 HOXA9 ZBTB10 ADARB2 SRPK1 ORC4 XPO1 SETD6 FAM199X SIX5 UNKL WIPF2 CAPN5 RTN4RL1 ADCY5 ESYT2 SH3PXD2B SPTY2D1
PTPA PDE10A ZNF664 CACNA1B CUL4B ZBTB7B GNB4 TRIM55 DESI1 ZBTB38 SPTLC2 MMGT1 LEPROTL1 SFXN5 CUX2 WIPI2 NMT1 NKD1 LGALS8 KIAA0232 PPP2R5E MFSD6 TENT5C ABL2 INSR
VAMP3 FOXN3 ALDH5A1 ZBTB20 UCK2 LPGAT1 SPTBN1 ARHGDIA ESRRG ASB1 CGGBP1 KIAA1549 CALM1 CAMK1D CCNDBP1 SMPD4 SLC26A2 MTX3 ZHX3 CD47 MIGA1 GID8 OTUD4 RHOA MED8
PDK3 ADGRL1 PTMA SPRY4 FST NFYA BNC2 CHD3 NFAT5 VTI1B SRGAP3 HECW1 ADCYAP1 TMEM33 CNTNAP1 ISCA2 USP32 CHD2 FBN2 SYT9 FBXL19 TRHDE ZNF385A ACAT2 ESYT1
NHSL3 GABRB1 HMGXB3 ZNF322 OTUD7B MPPED1 PCDH17 C11orf58 NUP153 TG ANK2 ZBTB4 HIVEP2 KIF21A C2orf69 FBN1 YIPF4 MRGBP GALNT16 VPS13B BHLHE41 CYLD CCNT1 FOXP2 LIN7C
PHTF2 NEBL TYRO3 PSD3 ADCY6 AIF1L LUZP1 KCTD16 JAZF1 HLTF RRP15 BNIP3L TOB2 SF3B1 ZNF217 SCN1A ZBTB16 AK2 UNK ITPRIPL2 GABBR2 RLN2 PKNOX1 TRAF3IP2 USH1G
SLC33A1 UBE2Z CILK1 ARHGAP24 E2F7 DOT1L PARVA MAP7 SGSM1 ZNF362 BAZ2A SLC4A8 FARP1 DBNL MYO9B NFIA WDR59 GIGYF1 ATP2A2 PARD6G PITPNM3 LIN28B CHRM3 TBL1X THUMPD3
PAWR BMAL2 MRTFB LTBP1 SFT2D3 SDC2 IMPG1 ABCC1 CEP128 TASOR SMC2 KCNK7 SLC27A4 PPM1H ID4 TNIK PEAK1 HSPA4L PTPRT ENPP6
